Organism: Mus musculus
Source: Enrichr library Allen Brain Atlas
Set type: genes expressed above or below the brain average in a brain structure
Resource: http://www.brain-map.org/

Up-regulated or higher (301):
Shisa9, Nt5dc3, Pstpip1, Capn10, Gabbr2, Lrtm2, Adarb2, Ppp2r5d, Cbln4, Eml3, Kcnc2, Rgs16, St3gal4, Adgrf5, Ptpn4, Pappa2, Iyd, C9ORF142, Wnk2, Kcnj12, Grk5, Prkg2, Tekt5, Tmem131, Xylt2,
Th, Ppard, Ttc19, Zic1, Npr1, Crb1, Crybb3, Clmn, Arl3, Abca9, Epn3, Unc5c, Ces5a, Nrl, Ifnb1, Scube2, Fryl, Eml1, Tnnt1, Abhd12b, Samd5, Sema6a, Extl3, Rell1, Lypd6,
Anapc7, Gsto2, Trit1, Iah1, F2r, Krt18, Trpc3, Ddah1, Cdyl, Nrip3, Slc25a37, Shisal1, Fgf16, Phactr2, Gbx2, Cnksr3, Fras1, Lamc3, Cntn4, Plekhg1, Trpm6, Atxn1, B4galt5, Ptpn3, Acsl3,
Oprm1, Osbpl3, Tbc1d25, Lef1, Pmvk, Elmo1, Rrad, Gdf11, Pakap, Gpr153, Tdo2, Grm1, Fah, Syt9, Kcnj9, Zmat4, C2ORF88, Ankrd34c, Osbpl5, Gdpd5, Fhdc1, Zfhx3, Epha1, Paqr8, Pde7b,
Fem1c, Rorb, Fgd3, Chrnb2, Msx1, Snx29, Rttn, Tpd52l1, Fign, Galnt17, Setd7, Prkcd, Chrna4, Cacna1c, Dsp, Pou5f2, Gabra4, Sdk2, Apbb2, Marco, Lrrtm1, Shank3, Sash1, Zfp579, Tanc1,
Ramp3, Epo, Kcnq3, Themis, Srgap1, Cacnb2, Lamp2, Nin, Rasl11a, Snx31, Palld, Chml, Tlcd4, Nfe2l3, Il9r, Plekha7, Rev1, Rgs8, Axin2, Ogfrl1, Rims2, SLC35E2B, Cyp7b1, Agfg1, Adgra1,
Gabrd, Ogg1, Pkp2, Cacng5, L1cam, Grid2ip, Far2, Tcf7l2, Or14j1, Spock3, Hrh3, Arsj, Ntng1, Secisbp2l, Slitrk6, Or52b4, Pdp1, Olr1, Gtf2ird1, Chst10, Tecta, Cemip2, Tspan33, Raver2, Adamts15,
Amotl1, Lrrn2, Dcakd, Cdhr4, Adarb1, Ccdc136, Vangl1, Atp10a, Timp3, Tmprss3, Bok, Rora, Mif4gd, Creg1, Fam110b, Rims3, Klk10, Maob, Cwh43, Prox1, Mrps28, Glipr2, Adamts19, Crlf1, Chst8,
AIM1, Esyt2, Fabp1, Ccdc134, Phactr4, Prkcq, Opn3, Avpi1, Ctnnd1, Entrep1, Shisa6, Rab4a, Prc1, Mcub, Ero1b, Tbck, Inpp4b, Rreb1, Nkd1, Rhou, Ift57, Ctnnbip1, Slc23a2, Nup37, Gckr,
Shc3, Trps1, Kitl, Zap70, Cit, Tspan14, Myo1b, Irag1, Ybey, Gpr151, Zdhhc22, Kcna4, Trpv4, Clvs2, Myo5c, Akr1e1, SLCO1B3, Gpr12, Tmem41a, Adra2b, Dagla, Uros, Nek1, Rbfox1, Glrx2,
Flnb, KIAA1804, Socs6, Gpc1, Shc1, Ptprj, Fam20c, Gjc1, Ctnnb1, Gss, Camk1d, Irf8, Zfp423, Vav3, Tafa4, Sptlc2, Plcb4, Slc29a1, LHFP, Atp11c, Id4, Ppp4r4, Hexim1, C1ORF95, Slc11a1,
Ptpn7, Tiam1, Prkch, Sh3d19, Zfp804a, Gbe1, Tlr9, Bloc1s1, Inpp5a, Kcnip4, Mical2, Afap1, Rbm6, Insl6, Tln2, Gpr4, Cacna1g, Tmem163, Chst2, Septin10, Rhobtb3, Cxcl5, Retreg1, Rab37, Scai,
Dnaaf19

Down-regulated or lower (300):
Htra1, Hcrtr1, Cdkn1a, Pax9, Btk, Sfrp1, Clip4, Bean1, Tat, Cdkn2b, FAM205A, Ccl22, Rgs1, Ccr6, Ubl4a, Tmem128, C17ORF62, Pid1, Capza3, Ccn3, Mcrip2, Bach1, Mc4r, Mlc1, Cnr1,
Sh2d1b1, Adam33, Arnt2, Penk, Cd80, Zfp608, Tfap2b, Smg5, Rapgef4, Pip, Prmt9, Kcnv2, Lsm2, Chek1, Prelid3a, Cd3e, Slc32a1, Bcr, Gjd2, Pgd, Gmfb, Hoxc13, Dhh, Apoc2, Gpr45,
Pfkfb4, Usp25, Rtl5, Brd8, Tpbg, Gab2, Hoxd8, Htr2a, Kcnc4, Pigp, Slc7a5, Slc5a11, Lmo2, Gpr85, Hrh1, PIH1D3, Dpf2, Ppp2r2b, Gne, Ctss, S1pr1, Dlx2, Trappc2l, Atp6v0a4, Prickle3,
Mob3b, Syt12, Iqsec3, Pde4a, Ngef, Radil, Crhbp, Hspa14, Erbb4, Nynrin, Aurkc, Golga7b, Zfp24, Tlr8, Slc27a2, Sox5, C12ORF43, Cdh18, Htr1a, CYP4F8, Gfus, Kifc1, Pcdhb14, Foxb1, Washc1,
Tnpo1, LGALS9B, Rax, Cdk2ap1, Dpysl4, Mthfd2, Ddit4l, Rnf40, Nudt16, Rgs10, Creb3l3, Sema3a, Rps12, Frg1, Insyn2a, Cdk5, Crhr1, Mid1, Ssh2, Cmtm3, Slc26a8, Ccl2, Dnd1, Prss22, Itga10,
Htr1b, Slc9a6, Pctp, Dennd3, Dkkl1, Best2, Csk, Garin5a, Erap1, Slc35b2, Abhd11, Arhgdig, Lair1, Spag1, Oaz2, Asphd2, Aqp2, Mapre1, Ints7, Rpap1, Pgr, Ppm1d, MS4A6A, Pabpc4, Dhcr7,
Arhgap26, Pxn, Rps19, Cyp7a1, Zdhhc13, Slc5a3, Adamtsl5, Cblc, Tmem125, Tnfrsf12a, Birc5, Fscn2, Mtss2, Lgr5, Lhx5, Gtf2h2, Adra1a, Cfap68, Gba1, Hsd17b11, Ctf1, Cldnd1, Kcnk13, Stk40, Pla2g2c,
Hcn1, Irgc, Ido1, Itfg1, Slc16a4, Reln, Hlcs, Ptpru, Fgfrl1, Mab21l1, Pcsk1, Psenen, Mrps6, Sorcs1, Etv6, Sgcd, Asb5, Sv2c, Rasgef1c, Pfdn1, Gng11, Shh, Cdkn2c, Cmtm4, Omg,
Slc19a2, Rc3h1, Ptch1, Slc22a5, Zfp516, Alcam, Traf7, Mif, Adcy3, Emx1, Igfbp6, Impa2, Adgrl2, Clec12a, Sytl5, S100a10, Fgf15, Ihh, Entpd6, Atp2b4, Scg3, Hoxb13, Insl5, B4galt6, Rragb,
Slc35f5, Pfkfb3, Rcan1, Ldoc1, Taf1d, Slamf7, Aldh1l2, Tulp4, Slc9a5, Fhl5, Cmbl, Tmem218, Ccdc83, Dnajb12, KIAA0895, Nuak1, Det1, Hand1, Afdn, Mest, Gpt, Mmp9, TAS2R7, C19ORF60, Ano9,
Slc26a6, Dok5, Plscr4, Terf1, Fosl1, Lias, Stx19, Srgap3, Il2rb, Hpcal1, Slc6a1, Nsmce1, Art4, Nucb1, Parm1, Dip2c, Fosl2, Itpkc, Foxd3, Thtpa, Ehd2, Dop1b, Coq4, Scamp3, Socs5,
Kcnt1, Vangl2, Uso1, Crh, Negr1, Serpini1, Adcy7, Inpp5f, Atmin, Soat2, Acat2, Nherf4, Ssbp2, Glis2, Arhgef12, Rhoq, Pkig, Tgif2lx1, Gad1, Il11ra1, Sla, Col6a1, Fbln2, AKR1C3, Agtr1a

Gene set: alar plate of p2 (alar thalamus)
